negative regulation of protein localization to lysosome
Macaca mulatta, Gene Ontology annotations

Any process that stops, prevents or reduces the frequency, rate or extent of protein localization to lysosome.

Identifier: GO:0150033
Parent terms: is a regulation of protein localization to lysosome; is a negative regulation of protein localization
Regulates: negatively regulates protein localization to lysosome
Aspect: biological process
Evidence codes: IEA electronic annotation

Genes annotated directly (2):
- AKT1 (AKT serine/threonine kinase 1): involved in, IEA
- ROCK2 (Rho associated coiled-coil containing protein kinase 2): involved in, IEA
